Disease: primary ciliary dyskinesia 47 and lissencephaly
Species: Danio rerio
Database: Alliance of Genome Resources disease annotations
Description: A primary ciliary dyskinesia characterized by onset of recurrent respiratory infections and respiratory dysfunction caused by defective mucociliary clearance in early childhood and neurologic features, such as impaired intellectual development and central hypotonia, associated with structural brain abnormalities, most notably lissencephaly and thin or absent corpus callosum, that has material basis in homozygous mutation in the TP73 gene on chromosome 1p36. Situs abnormalities have not been reported.
Identifier: DOID:0070760
Synonyms: CILD47; Primary Ciliary Dyskinesia 47; primary ciliary dyskinesia-47 and lissencephaly
Parent terms: is a lissencephaly; is a autosomal recessive disease; is a primary ciliary dyskinesia
Evidence codes: IEA electronic annotation

Associated genes (1):
- tp73 (tumor protein p73): implicated via orthology, IEA based on TP73 (Hsa)
